peroxisomal matrix
Arabidopsis thaliana, Gene Ontology annotations

The volume contained within the membranes of a peroxisome; in many cells the matrix contains a crystalloid core largely composed of urate oxidase.

Identifier: GO:0005782
Synonyms: peroxisomal lumen
Parent terms: is a microbody lumen; part of peroxisome
Aspect: cellular component
Evidence codes: EXP inferred from experiment; IBA biological aspect of ancestor; IDA direct assay; IEA electronic annotation; ISS sequence or structural similarity

Genes annotated directly (9):
- CAT2: located in, EXP PMID:25700484; IEA
- AT1G01710 (acyl-CoA thioesterase II): is active in, IBA | located in, ISS; IEA
- LON2 (lon protease 2): located in, EXP PMID:19329564; IEA
- MDAR1 (monodehydroascorbate reductase 1): located in, IDA PMID:16146528; IEA
- PEX5 (peroxin 5): located in, EXP PMID:16813573; IEA
- PEX7 (peroxin 7): is active in, IBA | located in, EXP PMID:19594707; IEA
- AT5G37670 (HSP20-like chaperones superfamily protein): located in, IDA PMID:16531488
- AT4G00520 (Acyl-CoA thioesterase family protein): is active in, IBA | located in, ISS; IEA
- MIA40 (Cox19-like CHCH family protein): located in, EXP PMID:20829360; IEA
